Organism: Homo sapiens
Source: Harmonizome dataset InterPro Predicted Protein Domain Annotations
Set type: protein domain
Association: protein-protein domain associations by sequence similarity to domain signatures
Measurement: association by computational motif search

Genes (9):
- TUBB2A (tubulin beta 2A class IIa)
- TUBB (tubulin beta class I)
- TUBB4B (tubulin beta 4B class IVb)
- TUBB2B (tubulin beta 2B class IIb)
- TUBB1 (tubulin beta 1 class VI)
- TUBB8 (tubulin beta 8 class VIII)
- TUBB4A (tubulin beta 4A class IVa)
- TUBB6 (tubulin beta 6 class V)
- TUBB3 (tubulin beta 3 class III)

Gene list: Beta tubulin
Link: https://www.ebi.ac.uk/interpro/entry/IPR002453
